Organism: Homo sapiens
Source: miEAA, miRWalk GO mature

microRNAs (7):
- hsa-let-7b-5p
- hsa-miR-222-3p
- hsa-miR-320a-3p
- hsa-miR-335-5p
- hsa-miR-7-5p
- hsa-miR-877-3p
- hsa-miR-98-5p

microRNA set: GO0006777 mo molybdopterin cofactor biosynthetic process
